# ATR activation in response to replication stress

Organism: Homo sapiens
Source: Enrichr library BioPlanet 2019
Set type: genes taking part in a curated pathway
Resource: https://tripod.nih.gov/bioplanet/

Genes (15):
RPA1, CDC45, CDC25A, ATRIP, RPA3, RFC5, CLSPN, CHEK1, RAD1, CDC25C, HUS1, RPA2, RFC2, RFC4, RFC3
